Organism: Mus musculus
Source: Mouse Genome Informatics, Mammalian Phenotype annotations of single-gene genotypes

Genes whose perturbation gives this phenotype (35):
- Adrm1 (adhesion regulating molecule 1 26S proteasome ubiquitin receptor): Adrm1<Gt(OST128063)Lex>/Adrm1<Gt(OST128063)Lex> PMID:21048919
- Apc (APC, WNT signaling pathway regulator): Apc<Min>/Apc<+> PMID:11215675
- Atr (ataxia telangiectasia and Rad3 related): Atr<tm1Ofc>/Atr<tm1Ofc> PMID:31489491
- Camk4 (calcium/calmodulin-dependent protein kinase IV): Camk4<tm1Arm>/Camk4<tm1Arm> PMID:11108293
- Ccs (copper chaperone for superoxide dismutase): Ccs<tm1Pcw>/Ccs<tm1Pcw> PMID:10694572
- Cdkn1b (cyclin dependent kinase inhibitor 1B): Cdkn1b<tm1Kin>/Cdkn1b<tm1Kin> PMID:8646779
- Ddx20 (DEAD box helicase 20): Ddx20<tm1Yosa>/Ddx20<+> PMID:18258677
- Dmc1 (DNA meiotic recombinase 1): Dmc1<Mei11>/Dmc1<+> PMID:17425408; Dmc1<tm1Jcs>/Dmc1<Mei11> PMID:17425408
- Esr1 (estrogen receptor 1 (alpha)): Esr1<tm3.1Ksk>/Esr1<tm3.1Ksk> PMID:21873215
- Faap20 (Fanconi anemia core complex associated protein 20): Faap20<tm1(KOMP)Mbp>/Faap20<tm1(KOMP)Mbp> PMID:25917546
- Fads2 (fatty acid desaturase 2): Fads2<tm1Wst>/Fads2<tm1Wst> PMID:19172737
- Fancd2 (Fanconi anemia, complementation group D2): Fancd2<em1Tzh>/Fancd2<em1Tzh> PMID:31078270
- Foxc1 (forkhead box C1): Foxc1<tm1Blh>/Foxc1<tm1Blh> PMID:16412416
- Foxl2 (forkhead box L2): Foxl2<tm4(cre)Tre>/Foxl2<tm4(cre)Tre> PMID:20005806
- Gja1 (gap junction protein, alpha 1): Gja1<tm4Kwi>/Gja1<tm4Kwi> PMID:15282340; Gja1<tm2(Gjb1)Kwi>/Gja1<tm2(Gjb1)Kwi> PMID:10996788; Gja1<tm3(Gja5)Kwi>/Gja1<tm3(Gja5)Kwi> PMID:10996788
- Hsf2 (heat shock factor 2): Hsf2<tm1Mmr>/Hsf2<tm1Mmr> PMID:12032072
- Il33 (interleukin 33): Il33<tm1(KOMP)Vlcg>/Il33<tm1(KOMP)Vlcg> PMID:25617473
- Immp2l (IMP2 inner mitochondrial membrane peptidase-like (S. cerevisiae)): Immp2l<Tg(Tyr)979Ove>/Immp2l<Tg(Tyr)979Ove> PMID:18094351
- Inha (inhibin alpha): Inha<tm1Bay>/Inha<tm1Bay> PMID:1448148
- Irs2 (insulin receptor substrate 2): Irs2<tm1Mfw>/Irs2<tm1Mfw> PMID:11014193; Irs2<tm1.1With>/Irs2<tm1.1With> PMID:17329594
- Lats1 (large tumor suppressor): Lats1<tm1Tx>/Lats1<tm1Tx> PMID:9988269
- Lfng (LFNG O-fucosylpeptide 3-beta-N-acetylglucosaminyltransferase): Lfng<tm1Rjo>/Lfng<tm1Rjo> PMID:15659488
- Msh5 (mutS homolog 5): Msh5<em1Jzc>/Msh5<em1Jzc> PMID:28175301
- Nlrp2 (NLR family, pyrin domain containing 2): Nlrp2<tm1a(KOMP)Wtsi>/Nlrp2<tm1a(KOMP)Wtsi> PMID:28317850
- Npc1 (NPC intracellular cholesterol transporter 1): Npc1<m1N>/Npc1<m1N> PMID:15105438
- Oas1d (2'-5' oligoadenylate synthetase 1D): Oas1d<tm1Zuk>/Oas1d<tm1Zuk> PMID:15899864
- Pabpc1l (poly(A) binding protein, cytoplasmic 1-like): Pabpc1l<tm1.1Esel>/Pabpc1l<tm1.1Esel> PMID:22621333
- Prop1 (paired like homeodomain factor 1): Prop1<df>/Prop1<df> PMID:31987917
- Spata22 (spermatogenesis associated 22): Spata22<repro42>/Spata22<repro42> PMID:22011390; Spata22<repro42>/Spata22<tm1a(KOMP)Wtsi> PMID:28297563; Spata22<tm1a(KOMP)Wtsi>/Spata22<tm1a(KOMP)Wtsi> PMID:28297563
- Sry (sex determining region of Chr Y): X/Sry<em1Takas> PMID:24190364
- Tmco1 (transmembrane and coiled-coil domains 1): Tmco1<em1Smoc>/Tmco1<em1Smoc> PMID:29467381
- Uchl1 (ubiquitin carboxy-terminal hydrolase L1): Uchl1<tm1Dgen>/Uchl1<tm1Dgen> PMID:39667488
- Vgf (VGF nerve growth factor inducible): Vgf<tm1Srjs>/Vgf<tm1Srjs> PMID:10433265
- Ythdc2 (YTH domain containing 2): Ythdc2<em1Embrp>/Ythdc2<em1Embrp> PMID:29033321; Ythdc2<em2Embrp>/Ythdc2<em2Embrp> PMID:29033321
- Zglp1 (zinc finger, GATA-like protein 1): Zglp1<tm1Eem>/Zglp1<tm1Eem> PMID:16982049

Further genes annotated to more specific terms (202):
Ranbp9, Sh2b1, Ybx2, Zfx, Kpna1, Foxo3, Ube3a, Bcl2, Fancm, Fst, Mirc5, Prdm9, Nr2c2, Casp2, Esr2, Fancg, Akt2, Asah1, Cdk2, Aqp4, Pcyt1b, Zp1, Hmmr, Meioc, Sod1,
Rad21l, Slx4, Syce1, Acvr2a, Atm, Bmi1, Arid5b, Patl2, Inhba, Bcl2l1, Mcm8, Lhcgr, Mad2l2, Sox3, Zc3hc1, Bax, Elavl2, Lepr, Stk35, Gclm, Ptx3, Meiosin, Lin28a, Mei4, Casp3,
E330023G01Rik, Aqp8, Nhlh2, Sfrp4, Kash5, Mlh1, Dazl, Fzd1, Hsf2bp, Fmr1, Agpat1, Cbs, Prkaa1, Wwox, Ptk2b, Ambp, Hfm1, Kit, Ntrk2, Abhd2, Bmpr1b, Tiparp, Six6, Tial1, Fancf,
Efna5, Dmrta1, Safb, Terb1, Gnrhr, 4930447C04Rik, Clpp, Trp73, Ptger2, Pth2, Rfwd3, Faap100, Sgpl1, Fos, Eef2k, Mcph1, Adamts1, Zcwpw1, Nfe2l2, Ghr, Ggt1, Figla, Cdk6, Polr3h, Tm9sf5,
Stra8, Egr1, Zp2, Pgr, Prlr, Fshb, repro14, Rec8, Lep, Wdr11, Vdr, Fancc, Cebpb, Otx1, Pin1, Gdf9, Taf4b, Sycp2l, Trip13, Sycp1, Spo11, Ccnd2, Tgfbr3l, Pcsk6, Star,
Helq, Sohlh1, Brip1, Cdh5, Smc1b, Nbn, Cdkn1c, Gnrh1, Kiss1, Kitl, Tnfaip3, Brca2, Cyp19a1, Terb2, Cga, Scai, Galt, Ahr, Nobox, Mcm9, Prokr2, Cbfa2t2, Ankrd31, Gadd45g, Gas2,
Top6bl, Kiss1r, Grem2, Lhb, Lhx8, Zp3, Fanca, Tex12, Ptgs2, Gmnc, Smpd3, Crybb2, Cyp27b1, Ewsr1, Rec114, Sohlh2, Wt1, Ezhip, Nr0b1, Tbpl2, Ptpn6, Tnfaip6, Sun1, repro36, Csf1,
Smad3, Syce3, Gpr149, Zcchc8, Swsap1, Vrk1, Scaper, Amh, Nsmf, Psmc3ip, Cpeb3, Mex3b, Csf2, Kl, Fshr, Rnf111, Nemp1, Ubb, Brme1, Selenbp1, Kif18a, Chst3, Fancl, Bmp15, Zswim7,
Dazap1, Rspo1

Phenotype: abnormal ovarian follicle morphology
any structural anomaly of the sac-like structure in the ovary which surrounds an ovum
Identifier: MP:0001131
Parent terms: is a abnormal ovary morphology
Child terms with annotated genes: abnormal ovarian folliculogenesis (113); abnormal granulosa cell morphology (19); abnormal ovarian follicle number (195); abnormal primordial ovarian follicle morphology (51); abnormal primary ovarian follicle morphology (35); abnormal tertiary ovarian follicle morphology (51); abnormal mature ovarian follicle morphology (73); abnormal theca cell layer morphology (5); polyovular ovarian follicle (10); ovarian follicular cyst (7); abnormal secondary ovarian follicle morphology (38)
